Organism: Homo sapiens
Source: Gene Ontology annotations
Aspect: molecular function
Evidence codes: IDA direct assay

Genes annotated directly (1):
- SLC45A4 (solute carrier family 45 member 4): enables, IDA (part of behavioral response to pain; occurs in plasma membrane) PMID:40836097; IDA PMID:41075780

GO term: spermine transmembrane transporter activity
Enables the transfer of spermine from one side of a membrane to the other. Spermine is a polybasic amine found in human sperm, in ribosomes and in some viruses, which is involved in nucleic acid packaging. Synthesis is regulated by ornithine decarboxylase which plays a key role in control of DNA replication.
Identifier: GO:0000297
Parent terms: is a polyamine transmembrane transporter activity
